AU565
Homo sapiens, Enrichr library DepMap WG CRISPR Screens Broad CellLines 2019

Set type: genes whose CRISPR knockout reduces the fitness of a cancer cell line
Resource: https://depmap.org/

Genes (385):
AAAS, AAK1, ABCA8, ABCB10, ABCD4, ACD, ACLY, ADAT3, ADNP, ADSS2, AHCYL1, ALDH18A1, AMBRA1, ANKHD1, ANKRD11, ANKRD54, AP1B1, AP1G2, APC, ARMC5, ARMC6, ASB3, ASCC3, ASF1A, ASIC1,
ATIC, ATMIN, ATP5F1A, ATP5MC1, ATP5PB, ATP5PO, BAG6, BECN1, BIRC6, BLTP2, BORCS8, BPNT1, BPTF, BRAT1, BRD2, BRD8, BSG, BTBD17, C12orf56, C19orf67, C1orf74, C8orf76, CAD, CAMLG, CAND1,
CARM1, CARS2, CASZ1, CBLN3, CCDC137, CCDC144NL, CCDC51, CDCA3, CDK10, CDK4, CEBPB, CERCAM, CHST8, CHTOP, CIDEB, CIROZ, CLCC1, CLPB, CNEP1R1, CNP, COA3, COA5, COPS7A, COQ5, COQ7,
COX10, COX11, COX16, CRAMP1, CRTC2, CS, CSDE1, CSH2, CTDNEP1, CYB5R4, CYFIP1, CYP4F2, DARS2, DAZAP1, DCAF15, DCAF4L2, DCDC2, DDI2, DDN, DDX28, DDX39B, DERL2, DHRS3, DHX29, DIDO1,
DNAJA1, DNAJB12, DNAJB6, DNAJC7, DND1, DOCK6, DPF2, DYRK1A, EGLN2, EIF3J, EIF4EBP1, ELOF1, EMC2, EP300, EPC1, EPC2, ERBB2, ERBB3, EXOC2, FAAP100, FBXO11, FBXW11, FDX2, FH, FLII,
FOXA1, FOXN1, FPGS, FRAT2, FRG1, FSCN2, FUBP1, FZR1, GABPB1, GADD45GIP1, GET4, GJA5, GJD3, GPI, GPR137C, GPR61, GPX2, GRHL1, GSDMB, GTF2F1, GTF3C3, H2BC10, H3-3B, H3C6, HCRTR1,
HEY1, HNF4G, HNRNPF, HOXC6, IDH2, IDH3A, IFNLR1, IMPDH1, INTS12, IRF2BP2, ITGAV, ITGB5, JAGN1, KATNA1, KCNA10, KCNC4, KCNN1, KCTD10, KDSR, KHSRP, KIF18B, KIF22, KIF2C, KMT2D, KMT5A,
KNTC1, KPNA2, KRT10-AS1, KRT31, KRTAP2-4, KRTAP4-7, KXD1, LARP1, LCE1E, LCMT1, LEMD2, LIG3, LIMS1, LIN52, LIN54, LINC02875, LPAR2, LRRC1, LTB4R, LTB4R2, LTN1, MAEA, MAFG, MARCHF5, MARK2,
MAST3, MBTD1, MCRIP1, MEMO1, MGA, MRM2, MROH7, MRPL22, MRPL23, MRPL37, MRPL44, MRPL46, MRPL47, MRPL48, MRPL58, MRPS18C, MRPS2, MRPS28, MT2A, MTERF3, MTRF1L, MTSS1, MYCBP, MYO15A, NARS2,
NDUFAF1, NDUFB9, NEMF, NFXL1, NFYA, NGLY1, NHLRC1, NMNAT1, NSMCE4A, NSUN4, NUP50, NUP58, OGFR, OPA1, OR2B2, OR4N2, OR4N4, OXA1L, PAGR1, PAICS, PALM, PAXIP1, PCED1B, PDCD6IP, PDCL,
PFAS, PGP, PGPEP1, PI4KB, PIGH, PIGS, PIK3CA, PIP5K1A, PITRM1, PKIA, PLEKHM1, POLG, POLQ, POTEC, POTEH, PPCDC, PPME1, PRPF39, PRUNE1, PSAT1, PXN, PYCR1, QRICH1, RAB10, RAB11A,
RAC3, RANBP3, RARA, RBM15, RBM23, RBM4, RBM5, REEP1, RER1, RHPN1, RNASE13, RPIA, RPL13A, RPUSD4, RRAGA, SAMD4A, SAP130, SEPTIN9, SLC16A3, SLC16A5, SLC20A1, SLC38A11, SLC38A2, SLC39A10, SLC4A5,
SLC4A7, SMARCA4, SMCHD1, SMG8, SNRPB2, SOCS3, SPAG5, SPDEF, SRRD, SSH2, SSR1, ST13, STAMBP, STK11, STX4, STXBP3, SUDS3, SUOX, SUPT20H, SUZ12, TADA1, TADA2B, TAF3, TAF5L, TAF6L,
TAMALIN, TBC1D16, TBC1D29P, TBL1XR1, TBP, TEAD3, TEAD4, TEFM, TEPSIN, TFAP2C, TFAP4, TGIF1, THRA, THUMPD1, TIGD1, TIPRL, TMCO6, TMEM208, TMEM242, TMEM97, TNRC18, TP53I13, TPM2, TRIR, TRIT1,
TRMT10C, TSC1, TSC2, TSC22D2, TSSK4, TUFM, TWF1, TYMS, UBA6, UBE3D, UBQLN1, UCN, UGT2B11, UMPS, UQCC2, USE1, USH1G, USP17L5, UTP6, UXS1, VAC14, VCPIP1, VPS26A, VPS52, WASHC5,
WBP1L, WDR54, WDR83, WWTR1, YAP1, YME1L1, YPEL1, ZBTB39, ZBTB7A, ZNF511
